Organism: Homo sapiens
Source: ChEA3 tissue library, retina
Content: genes co-expressed with the factor in samples of this tissue

Co-expressed genes (300):
VENTX, CEP164P1, FLJ42102, CTD-2206N4.4, METTL8, PRDM14, ANKUB1, ENPP7P8, CCDC38, PTPRVP, RP11-15J10.8, TEX35, GTF2IP11, CATSPERB, CASP16P, AC010980.2, FER1L5, LDHC, LAX1, RPL7L1P10, RHBG, RP11-484L7.1, KLRG1, CTD-2521M24.4, AC010886.2,
GBP6, PLA2G4F, SERPINA10, RP11-646I6.3, GLB1L3, ACBD7, GPR132, ARL11, MARVELD3, MARCKSL1P2, NUCLEOLINP1, KIAA2012, CDKL1, NANOG, OTOA, RP11-229P13.2, EFCAB3, AC156455.2, PRAM1, ALG14, CYP4F3, FAM153CP, RP11-386I23.1, RP11-286N22.8, LCN15,
CRACR2A, RP11-820K3.3, OPRM1, PABPC1P11, SPP2, FFAR4, LHFPL5, RP11-678L1.1, ARHGEF38, CYP1A2, AMD1P4, ZC3H12D, RHD, CLEC1A, LRRC74B, SULT1C5P, TMEM213, RP11-15G8.1, PCDHB1, USHBP1, HTR3B, PLG, RP5-1198O20.5, APELA, DELEC1,
TMEM78, ACSBG1, NOX5, ANKRD18B, C12orf60, PINLYP, METTL21EP, RSPH10B, LIN28A, SPINK9, ADAT2, FOXD4L5, RP11-551L14.4, TMPRSS12, MIA2, TECRL, CD6, IDO2, P2RX7, ZNF812P, TAMM41, AP002962.1, PRSS3, TMEM236, RP11-44D5.1,
LMNTD1, EFCAB11, AC004076.7, NOTO, FCRL3, XRCC2, ACOXL, DHRS2, CIMIP5, OAZ3, SFXN2, IRGM, NOS1, IZUMO1, AC007040.11, C2orf81, IGFL2, PGBD4, CA5A, ASB4, RP11-9J18.1, GBP5, AL365202.1, PUS7L, AC027612.3,
MORN3, ESR2, NUDT16L2P, SLC25A45, HSPBAP1, RP11-29O13.1, IL12RB1, RP11-402K9.1, SUCLG2P4, FAM181B, STK31, RP11-44F14.1, SIGLEC8, GOLGA6L7, DIPK2B, TSEN2, CAPS, TTC34, SPN, CHP2, ZNF556, C1QTNF9, TCEANC2, C5AR2, F2RL3,
AC104304.4, MAGEA10, C2orf92, TTC7B, POLR2J2, RP11-167N24.3, ZNF969P, RP5-1063M23.3, TPRXL, BCL2L15, PTGIR, SLC22A25, ESYT3, PRDM7, ADRB3, AKR7L, CCDC150, PDCD6IPP2, RP11-58E21.1, OLAH, NCMAP, TTC6, IGSF6, TMEM105, HLA-DOA,
RFTN1P1, SHISAL2A, SYCP1, EFCAB5, SLC26A8, HSP90AB7P, GTSF1, GFI1B, ANXA13, FHAD1, ABO, ADGRD1, CTD-2369P2.10, DLEU1, SMIM31, SPRYD4, DFFB, MCM9, PACRGL, MOGAT3, RP1-305G21.1, ATAD3C, FUT1, CARINH, HYKK,
RP11-375N15.1, NXNL2, RP5-1000K24.2, PLA2G4D, EPPIN, OR7D2, OR7A5, IQANK1, TMPRSS11B, CPN2, RP11-307A17.2, FBXO24, PATE2, IKZF3, KLK2, KCNJ5, AC004980.9, VWA5B1, CYP4F8, FAM180B, FADS6, KHDC1, CD3G, RP11-47I22.4, CC2D2B,
FABP2, CTB-159G17.3, MTCO3P21, C9orf85, CATIP, DUSP19, LDHAL6CP, CCN6, UGT1A1, CFAP251, PLA2G2D, ZNF850, RDH16, LRRD1, HMGN1P10, KLHL6, AICDA, KIR3DX1, SLC30A3, RP11-444E17.6, CATSPER2P1, SCML4, FFAR2, NME7, IBA57,
TAC4, CCDC83, FBXL18, DPPA4, RP11-226E21.4, RP11-849H4.2, TTLL2, AC008072.1, CTD-2651B20.5, SPATA2P1, MTND1P10, RHOH, GOLGA2P11, IQCF3, CD226, COX18, POU5F2, RCSD1, OPRD1, RPS4XP5, CEACAM22P, ZNF169, HTRA4, TFAP4, PPP5D1P,
CLLU1, ZNF19, SLC11A1, LILRB4, AC008914.1, KCTD19, PGBD2, SNTN, RP11-749H20.3, TPTE2P2, PRND, LINC00680, AACS, RP11-333E13.4, ARHGAP15, CYP4A11, AFG1L, SLC18A1, METTL2B, MS4A10, FCRL1, SLC2A5, RGS13, SLC19A4P, DNTTIP2

Transcription factor: ZFP42 (ZFP42 zinc finger protein)
